measles pathway
Homo sapiens, Rat Genome Database Pathway Ontology annotations

The measles virus (MV) of the genus Morbillivirus is the causative agent of the condition that bears its name. The condition causes immunosuppression and several MV proteins are thought to interfere with the normal host immune responses.

Identifier: PW:0001058
Synonyms: measles infection pathway; morbilli pathway; Rubeola pathway
Parent terms: is a infectious disease pathway
Evidence codes: IEA electronic annotation

Genes annotated directly: IEA from KEGG (134):
ADAR AKT1 AKT2 AKT3 BBC3 CBLB CCND1 CCND2 CCND3 CCNE1 CCNE2 CD209 CD28 CD3D CD3E CD3G CD46 CDK2 CDK4 CDK6 CDKN1B CHUK CLEC4M CSNK2A1 CSNK2A2
CSNK2B DOK1 EIF2AK1 EIF2AK2 EIF2AK3 EIF2AK4 EIF2S1 EIF3H FAS FASLG FCGR2B FYN GSK3B HSPA1A HSPA1B HSPA1L HSPA2 HSPA6 HSPA8 IFIH1 IFNA1 IFNA10 IFNA13 IFNA14 IFNA16
IFNA17 IFNA2 IFNA21 IFNA4 IFNA5 IFNA6 IFNA7 IFNA8 IFNAR1 IFNAR2 IFNB1 IFNG IFNGR1 IFNGR2 IKBKE IL12A IL12B IL13 IL1A IL1B IL2 IL2RA IL2RB IL2RG IL4
IL6 IRAK1 IRAK4 IRF3 IRF7 IRF9 JAK1 JAK2 JAK3 MAP3K7 MAVS MSN MX1 MYD88 NFKB1 NFKBIA NFKBIB OAS1 OAS2 OAS3 PIK3CA PIK3CB PIK3CD PIK3CG PIK3R1
PIK3R2 PIK3R3 PIK3R5 PRKCQ RAB9A RAB9B RACK1 RCHY1 RELA RIGI SH2D1A SLAMF1 STAT1 STAT2 STAT3 STAT5A STAT5B TAB2 TACR1 TBK1 TLR2 TLR4 TLR7 TLR9 TNFAIP3
TNFRSF10A TNFRSF10B TNFRSF10C TNFRSF10D TNFSF10 TP53 TP73 TRAF6 TYK2
